# ATALUREN

Organism: Homo sapiens
Source: DGIdb

Targets (82):
- RPL7A (ribosomal protein L7a): modulator; ChEMBL
- RPS13 (ribosomal protein S13): modulator; ChEMBL
- RPLP1 (ribosomal protein lateral stalk subunit P1): modulator; ChEMBL
- RPL23 (ribosomal protein L23): modulator; ChEMBL
- RPS25 (ribosomal protein S25): modulator; ChEMBL
- RPS3 (ribosomal protein S3): modulator; ChEMBL
- RPSA (ribosomal protein SA): modulator; ChEMBL
- RPL27A (ribosomal protein L27a): modulator; ChEMBL
- RPL18A (ribosomal protein L18a): modulator; ChEMBL
- RPL8 (ribosomal protein L8): modulator; ChEMBL
- RPL37A (ribosomal protein L37a): modulator; ChEMBL
- RPL21 (ribosomal protein L21): modulator; ChEMBL
- RPL12 (ribosomal protein L12): modulator; ChEMBL
- FAU (FAU ubiquitin like and ribosomal protein S30 fusion): modulator; ChEMBL
- RPL3 (ribosomal protein L3): modulator; ChEMBL
- RPL10A (ribosomal protein L10a): modulator; ChEMBL
- RPL41 (ribosomal protein L41): modulator; ChEMBL
- RPS17 (ribosomal protein S17): modulator; ChEMBL
- RPS6 (ribosomal protein S6): modulator; ChEMBL
- RPL19 (ribosomal protein L19): modulator; ChEMBL
- RPL30 (ribosomal protein L30): modulator; ChEMBL
- RPL11 (ribosomal protein L11): modulator; ChEMBL
- RPS9 (ribosomal protein S9): modulator; ChEMBL
- DMD (dystrophin): TTD
- RPS2 (ribosomal protein S2): modulator; ChEMBL
- RPL10 (ribosomal protein L10): modulator; ChEMBL
- RPL26 (ribosomal protein L26): modulator; ChEMBL
- RPL38 (ribosomal protein L38): modulator; ChEMBL
- RPL18 (ribosomal protein L18): modulator; ChEMBL
- AR (androgen receptor): DTC
- RPL14 (ribosomal protein L14): modulator; ChEMBL
- RPL13 (ribosomal protein L13): modulator; ChEMBL
- RPS27 (ribosomal protein S27): modulator; ChEMBL
- RPS10 (ribosomal protein S10): modulator; ChEMBL
- RPL15 (ribosomal protein L15): modulator; ChEMBL
- RPS4Y1 (ribosomal protein S4 Y-linked 1): modulator; ChEMBL
- RPS3A (ribosomal protein S3A): modulator; ChEMBL
- RPL13A (ribosomal protein L13a): modulator; ChEMBL
- RPL5 (ribosomal protein L5): modulator; ChEMBL
- RPS16 (ribosomal protein S16): modulator; ChEMBL
- RPS28 (ribosomal protein S28): modulator; ChEMBL
- RPL9 (ribosomal protein L9): modulator; ChEMBL
- RPL35A (ribosomal protein L35a): modulator; ChEMBL
- RPL22 (ribosomal protein L22): modulator; ChEMBL
- RPL32 (ribosomal protein L32): modulator; ChEMBL
- RPS7 (ribosomal protein S7): modulator; ChEMBL
- RPS8 (ribosomal protein S8): modulator; ChEMBL
- RPL39 (ribosomal protein L39): modulator; ChEMBL
- RPL17 (ribosomal protein L17): modulator; ChEMBL
- RPL36A (ribosomal protein L36a): modulator; ChEMBL
- RPS24 (ribosomal protein S24): modulator; ChEMBL
- RPS15 (ribosomal protein S15): modulator; ChEMBL
- RPL23A (ribosomal protein L23a): modulator; ChEMBL
- RPS27A (ribosomal protein S27a): modulator; ChEMBL
- RPL9P8 (ribosomal protein L9 pseudogene 8): modulator; ChEMBL
- RPL24 (ribosomal protein L24): modulator; ChEMBL
- RPS5 (ribosomal protein S5): modulator; ChEMBL
- RPLP0 (ribosomal protein lateral stalk subunit P0): modulator; ChEMBL
- RPL9P7 (ribosomal protein L9 pseudogene 7): modulator; ChEMBL
- RPS26 (ribosomal protein S26): modulator; ChEMBL
- RPL34 (ribosomal protein L34): modulator; ChEMBL
- RPS21 (ribosomal protein S21): modulator; ChEMBL
- RPL35 (ribosomal protein L35): modulator; ChEMBL
- RPL37 (ribosomal protein L37): modulator; ChEMBL
- RPL6 (ribosomal protein L6): modulator; ChEMBL
- RPS15A (ribosomal protein S15a): modulator; ChEMBL
- RPL36 (ribosomal protein L36): modulator; ChEMBL
- RPS29 (ribosomal protein S29): modulator; ChEMBL
- RPL7 (ribosomal protein L7): modulator; ChEMBL
- RPL29 (ribosomal protein L29): modulator; ChEMBL
- RPL31 (ribosomal protein L31): modulator; ChEMBL
- RPS18 (ribosomal protein S18): modulator; ChEMBL
- RPL4 (ribosomal protein L4): modulator; ChEMBL
- RPL27 (ribosomal protein L27): modulator; ChEMBL
- RPS20 (ribosomal protein S20): modulator; ChEMBL
- RPS14 (ribosomal protein S14): modulator; ChEMBL
- RPS11 (ribosomal protein S11): modulator; ChEMBL
- RPS4X (ribosomal protein S4 X-linked): modulator; ChEMBL
- RPL28 (ribosomal protein L28): modulator; ChEMBL
- RPS12 (ribosomal protein S12): modulator; ChEMBL
- RPS23 (ribosomal protein S23): modulator; ChEMBL
- RPS19 (ribosomal protein S19): modulator; ChEMBL
